Favorable prognostic genes in Pancreatic Adenocarcinoma (validation)
Homo sapiens, Human Protein Atlas

Genes (82):
- ADRA2A (adrenoceptor alpha 2A): (potential, p 2.03e-4)
- AGR3 (anterior gradient 3, protein disulphide isomerase family member): (potential, p 2.70e-4)
- AKAP19 (A-kinase anchoring protein 19): (potential, p 1.95e-4)
- ALDH2 (aldehyde dehydrogenase 2 family member): (potential, p 1.61e-4)
- ALDH9A1 (aldehyde dehydrogenase 9 family member A1): (validated, p 4.40e-4)
- AMIGO1 (adhesion molecule with Ig like domain 1): (potential, p 5.40e-4)
- AMOT (angiomotin): (potential, p 8.11e-4)
- ASPHD2 (aspartate beta-hydroxylase domain containing 2): (potential, p 2.78e-4)
- ATP10B (ATPase phospholipid transporting 10B (putative)): (potential, p 1.43e-4)
- BRI3BP (BRI3 binding protein): (potential, p 3.27e-5)
- C9orf152 (chromosome 9 open reading frame 152): (potential, p 1.12e-4)
- CADPS2 (calcium dependent secretion activator 2): (potential, p 9.12e-6)
- CHN2 (chimerin 2): (potential, p 5.16e-4)
- COLGALT2 (collagen beta(1-O)galactosyltransferase 2): (potential, p 3.35e-4)
- CTSE (cathepsin E): (potential, p 1.04e-4)
- CTSS (cathepsin S): (potential, p 8.02e-4)
- CYP2U1 (cytochrome P450 family 2 subfamily U member 1): (potential, p 4.91e-4)
- DAG1 (dystroglycan 1): (potential, p 6.76e-6)
- DBP (D-box binding PAR bZIP transcription factor): (potential, p 4.68e-4)
- DERL3 (derlin 3): (potential, p 3.85e-5)
- DGAT2 (diacylglycerol O-acyltransferase 2): (potential, p 3.80e-4)
- DHRS4 (dehydrogenase/reductase 4): (potential, p 5.56e-4)
- DIPK1C (divergent protein kinase domain 1C): (potential, p 2.35e-5)
- ENSG00000259171: (potential, p 5.91e-4)
- ENTPD3 (ectonucleoside triphosphate diphosphohydrolase 3): (potential, p 3.41e-5)
- EPHB3 (EPH receptor B3): (potential, p 1.91e-4)
- FAM53B (family with sequence similarity 53 member B): (validated, p 9.98e-4)
- FBP1 (fructose-bisphosphatase 1): (potential, p 4.91e-4)
- FCGRT (Fc gamma receptor and transporter): (potential, p 3.67e-4)
- FICD (FIC domain protein adenylyltransferase): (potential, p 4.54e-4)
- FRAT2 (FRAT regulator of Wnt signaling pathway 2): (potential, p 3.31e-4)
- FZD8 (frizzled class receptor 8): (potential, p 8.99e-4)
- GALM (galactose mutarotase): (potential, p 6.88e-4)
- GPX2 (glutathione peroxidase 2): (potential, p 1.77e-4)
- HTR2B (5-hydroxytryptamine receptor 2B): (potential, p 4.91e-4)
- IGFBPL1 (insulin like growth factor binding protein like 1): (potential, p 3.91e-4)
- IGHV5-51 (immunoglobulin heavy variable 5-51): (potential, p 1.81e-5)
- IGKV1D-16 (immunoglobulin kappa variable 1D-16): (potential, p 5.21e-4)
- IGKV2-30 (immunoglobulin kappa variable 2-30): (potential, p 2.43e-4)
- IGKV3-11 (immunoglobulin kappa variable 3-11): (potential, p 1.84e-4)
- IGLV2-14 (immunoglobulin lambda variable 2-14): (potential, p 4.72e-4)
- IGLV2-23 (immunoglobulin lambda variable 2-23): (potential, p 5.76e-5)
- IGLV3-19 (immunoglobulin lambda variable 3-19): (potential, p 1.28e-4)
- IGLV5-45 (immunoglobulin lambda variable 5-45): (potential, p 4.09e-4)
- IGLV6-57 (immunoglobulin lambda variable 6-57): (potential, p 4.49e-4)
- KCNE3 (potassium voltage-gated channel subfamily E regulatory subunit 3): (potential, p 7.95e-4)
- KIF13A (kinesin family member 13A): (potential, p 8.63e-4)
- KLC4 (kinesin light chain 4): (potential, p 8.98e-4)
- LIPT2 (lipoyl(octanoyl) transferase 2): (potential, p 3.10e-4)
- LRIG1 (leucine rich repeats and immunoglobulin like domains 1): (potential, p 9.44e-6)
- LTC4S (leukotriene C4 synthase): (validated, p 1.90e-4)
- MACC1 (MET transcriptional regulator MACC1): (potential, p 8.86e-4)
- MISP3 (MISP family member 3): (potential, p 4.23e-4)
- MUC13 (mucin 13, cell surface associated): (potential, p 8.07e-4)
- MYH11 (myosin heavy chain 11): (potential, p 4.81e-4)
- MYLIP (myosin regulatory light chain interacting protein): (potential, p 1.62e-4)
- NHLRC1 (NHL repeat containing E3 ubiquitin protein ligase 1): (potential, p 6.86e-4)
- NUDT8 (nudix hydrolase 8): (potential, p 8.42e-4)
- PIP5K1B (phosphatidylinositol-4-phosphate 5-kinase type 1 beta): (potential, p 7.32e-4)
- PLAC9 (placenta associated 9): (potential, p 9.36e-4)
- POF1B (POF1B actin binding protein): (potential, p 8.87e-4)
- PPM1H (protein phosphatase, Mg2+/Mn2+ dependent 1H): (potential, p 3.05e-4)
- PPP1R1B (protein phosphatase 1 regulatory inhibitor subunit 1B): (potential, p 4.59e-4)
- REPIN1 (replication initiator 1): (potential, p 2.66e-4)
- RIMKLA (ribosomal modification protein rimK like family member A): (potential, p 6.99e-4)
- S100A1 (S100 calcium binding protein A1): (validated, p 1.15e-4)
- SAMD13 (sterile alpha motif domain containing 13): (potential, p 3.51e-4)
- SERINC4 (serine incorporator 4): (potential, p 9.38e-5)
- SGCA (sarcoglycan alpha): (potential, p 1.32e-5)
- SLC40A1 (solute carrier family 40 member 1): (potential, p 2.70e-4)
- SMIM14 (small integral membrane protein 14): (potential, p 6.40e-4)
- SMOC2 (SPARC related modular calcium binding 2): (potential, p 7.69e-4)
- ST6GALNAC1 (ST6 N-acetylgalactosaminide alpha-2,6-sialyltransferase 1): (potential, p 3.50e-4)
- SULT1B1 (sulfotransferase family 1B member 1): (potential, p 7.91e-4)
- TACR2 (tachykinin receptor 2): (potential, p 1.76e-4)
- TCEA3 (transcription elongation factor A3): (potential, p 9.04e-4)
- TPSG1 (tryptase gamma 1): (potential, p 5.66e-5)
- TSPAN8 (tetraspanin 8): (potential, p 5.34e-4)
- WDTC1 (WD and tetratricopeptide repeats 1): (potential, p 4.33e-4)
- ZBED1 (zinc finger BED-type containing 1): (potential, p 4.21e-4)
- ZBTB7C (zinc finger and BTB domain containing 7C): (potential, p 4.23e-6)
- ZMYND12 (zinc finger MYND-type containing 12): (potential, p 6.53e-4)
